# sphingomyelin phosphodiesterase D activity

Organism: Drosophila melanogaster
Source: Gene Ontology annotations
Aspect: molecular function
Evidence codes: IBA biological aspect of ancestor; IEA electronic annotation; ISS sequence or structural similarity

Catalysis of the reaction: H2O + sphingomyelin = ceramide 1-phosphate + choline + H+.

Genes annotated directly (1):
- CG6962 (uncharacterized protein): enables, IEA; IBA; ISS PMID:16517606

Identifier: GO:0050290
Parent terms: is a sphingomyelin phosphodiesterase activity
